Organism: Danio rerio
Source: FishEnrichr library GO Molecular Function 2018
Set type: genes annotated to a Gene Ontology molecular function

Genes (32):
- eif1b (eukaryotic translation initiation factor 1B)
- eif2a (eukaryotic translation initiation factor 2A)
- eif2b5 (eukaryotic translation initiation factor 2B subunit epsilon)
- eif2d (eukaryotic translation initiation factor 2D)
- eif2s1a (eukaryotic translation initiation factor 2B subunit alpha a)
- eif2s1b (eukaryotic translation initiation factor 2 subunit alpha b)
- eif2s3 (eukaryotic translation initiation factor 2 subunit gamma)
- eif3a (eukaryotic translation initiation factor 3 subunit A)
- eif3ba (eukaryotic translation initiation factor 3, subunit Ba)
- eif3c (eukaryotic translation initiation factor 3, subunit C)
- eif3d (eukaryotic translation initiation factor 3, subunit D)
- eif3ea (eukaryotic translation initiation factor 3, subunit E, a)
- eif3eb (eukaryotic translation initiation factor 3, subunit E, b)
- eif3f (eukaryotic translation initiation factor 3, subunit F)
- eif3g (eukaryotic translation initiation factor 3, subunit G)
- eif3ha (eukaryotic translation initiation factor 3, subunit H, a)
- eif3hb (eukaryotic translation initiation factor 3, subunit H, b)
- eif3i (eukaryotic translation initiation factor 3, subunit I)
- eif3k (eukaryotic translation initiation factor 3, subunit K)
- eif3l (eukaryotic translation initiation factor 3 subunit L)
- eif4ba (eukaryotic translation initiation factor 4Ba)
- eif4bb (eukaryotic translation initiation factor 4Bb)
- eif4e1b (eukaryotic translation initiation factor 4E family member 1B)
- eif4ea (eukaryotic translation initiation factor 4ea)
- eif4g1a (eukaryotic translation initiation factor 4 gamma, 1a)
- eif4g2a (eukaryotic translation initiation factor 4, gamma 2a)
- eif4g2b (eukaryotic translation initiation factor 4, gamma 2b)
- eif4g3a (eukaryotic translation initiation factor 4 gamma, 3a)
- eif4g3b (eukaryotic translation initiation factor 4 gamma, 3b)
- eif4h (eukaryotic translation initiation factor 4h)
- eif5b (eukaryotic translation initiation factor 5B)
- mtif3 (mitochondrial translational initiation factor 3)

Set: translation initiation factor activity (GO:0003743)
